Organism: Mus musculus
Source: Enrichr library Allen Brain Atlas
Set type: genes expressed above or below the brain average in a brain structure
Resource: http://www.brain-map.org/

Up-regulated or higher (301):
4833439L19Rik Grp Dcc Abi1 Acap2 Acsl4 Actr3 Adcy9 Aff3 Ak4 Akap13 Alox12b Anxa11 Ar Arf3 Arhgap12 Arhgap39 Arhgef25 Arhgef26 Arid1b Arl15 Arpc5 Asphd2 Atp13a3 Atp6v0a1
Bcl11a Bms1 Bok Borcs5 Brd9 Btbd9 C18ORF8 C19ORF52 Ca12 Cacng8 Calhm5 Camk1d Camta2 Cbl Ccbe1 Ccnd2 Cdc26 Cdc42se2 Cdh11 Cebpa Chrd Chst11 Chst2 Clock Clstn2
Clvs2 Cnih2 Cnih3 Cnksr2 Col4a1 Coq8a Cotl1 Cpa3 Cpt1c Crim1 Crlf1 Crmp1 Cstf2t Cttn Dars1 Dennd2b Dhx33 Dlat Dnaja4 Dnajc16 Dnase1l2 Doc2b Dock4 Dr1 Dscaml1
Dyrk2 Echdc2 Efhb Efna3 Eml3 Ensa Entrep2 Epha4 Epha7 Epn2 Ern2 Exoc6b Faah Fam162a Fer Fgf13 Fgfr1op2 Fibcd1 Flad1 Foxg1 Foxn2 Frzb Fyb2 Fyn Gabra2
Gabra5 Galnt17 Gdf5 Glrx2 Gnao1 Gnaq Gng10 Gnptab Gpc4 Gpkow Gpr161 Gpt2 Grik4 Grin2a Gse1 Gtf3c2 Habp2 Hdac1 Hes1 Htr3a Htr4 Hunk Ifngr2 Il1r1 Ipo11
Ipo13 Iqgap2 Islr2 Itga4 Itgbl1 Katna1 Kbtbd2 Elk1 Kcnj6 Kctd12 Kctd4 Kctd6 KIAA0247 KIAA2022 Kif1c Kit Klhl3 Klk8 Kpna3 Ksr1 Laptm5 Lats2 Lct Lman2l Lmo1
Lnx1 Lpl Lrrn2 Mapk7 Mas1 Matn2 Mfap3 Mgat4a Mindy3 Mmd2 Morc3 Mphosph6 Mrpl11 Mrpl53 Mrtfa Msrb2 Mtmr1 Myo5b Nars2 Ncor1 Nectin3 Neurod6 Nfkbiz Ngf Nhsl1
Nmt1 Npy2r Nr3c2 Nr4a3 Nrp1 Nsmce3 Nt5dc3 Numbl Nvl Ociad2 Ogfrl1 Olfml2b Orai2 Osbpl6 Otub2 Parp1 Pcdh20 Pcgf6 Pde11a Pdlim5 Pfn1 Phf20 Pibf1 Pip5k1b Pkp2
Plxna1 Pole4 Porcn Ppfia2 Prkag2 Prkca Ptov1 Ptp4a2 Ptpra Ptprg Pygo1 Qtrt1 Rab3ip Rab5c Rab8b Ralgps2 Rapgef2 Raver2 Rbm11 Rbm22 Rchy1 Recql4 Rgs14 Rnf128 Rnf182
Rnft2 Rps6kl1 Rpusd3 Runx2 Sema3e Sephs1 Septin9 SERPINA3 Sfmbt1 Sh3bp5 Sh3rf1 Shisa6 Sipa1l3 Siral2 Slc26a4 Slc35f5 Slc36a2 Slc44a5 Slc4a7 Slc50a1 Slc9a2 Slc9a4 Smoc2 Spink8 Sstr4
St6galnac2 St6galnac5 Stim2 Tbc1d1 Tcf4 Tgfb2 Thbs3 Thbs4 Thpo Thsd4 Thyn1 Tle1 Tmem150c Tmem167b Tmem8b Tmem9b Tnfaip8l3 Tnfrsf25 Tnrc6c Tns3 Tomm34 Tor1a Traip Trpc4 Trps1
Tut7 Ube2g2 Ubxn4 Uhrf2 Ust Vamp2 Vps26c Wfdc2 Yeats2 Zap70 Zbtb16 Zbtb20 Zdhhc2 Zdhhc23 Zdhhc7 Zeb2 Zer1 Zfc3h1 Zfp182 Zfp277 Zfp706 Zfp830 Zhx3 ZNF189 Zranb3
Zxdc

Down-regulated or lower (300):
Aanat Abca2 Abcc12 Abhd4 Acly Acsbg1 Adamts16 Adamts2 Adamts5 Adcyap1 Adora3 Akap12 Aldh1a2 Alms1 Als2cl Amy2b Ankrd24 Ankrd34b Ankrd34c Anxa5 Apc2 Apln Arhgap36 Arhgef10l Arhgef15
Arhgef40 Arl10 Asb15 Atoh1 Atp1b3 Avil Baiap3 Bcl2 Bhmt2 Blvra Bmx Bpifa1 Brca1 Brs3 Cacna2d2 Cacng4 Calb2 Camk2d Caskin2 Catsper2 Ccr2 Ccr6 Cd180 Cd48 Cdh23
Cdh7 Cdk18 Chrm2 Cited1 Clcn5 Cntn5 Cntn6 Col16a1 Coro2a Coro6 Cpxm1 Creb3l1 Crlf2 Csdc2 Ctnna3 Cux2 Cyp39a1 Ddc Ddt Dennd2c Cit Dhrs13 Dnajb4 Dnlz Dscam
Dsg3 Ebf2 Ece2 Ecel1 Edil3 Elmo1 Entpd2 Entpd3 Esrrg Esyt1 Evl Fabp12 Fads6 FAM127A Fam20c Fbxo3 Fgf23 Fhdc1 Fign Frs3 Fsd1 Fzd6 G6pdx Gabrg1 Gabrq
Gal Galnt12 Galnt13 Gata3 Gbx2 Gipc2 Gk2 Glb1l Glra1 Glra3 Gmnn Golt1a Gpr139 Gpr153 Gpr6 Gprc5b Gpx3 Gpx5 Grb10 Grb7 Gria4 Grip2 Gstcd Gtf2ird1 Hcn2
Hes3 Hhatl Hjurp Hlx Hmgb4 Hoxb13 Hoxc6 Hsf4 Hspa13 Igdcc4 Ildr1 Iqcf1 Irx2 Isl1 Isoc1 Isyna1 Itga10 Itga2 Itga3 Itih3 Kat2b Kazn Kcnh2 Kcnh8 Kcnt1
Kctd8 Kctd9 Kif5a Klhl1 Klhl25 Klk6 Krt17 Krt26 Lfng Lgr5 Lhfpl3 Lhx5 Lims1 Lingo4 Lpin1 Lrig1 Lrp2bp Lrrc27 Ltbp3 Lyzl6 Mab21l1 Mapk12 Mapk6 Ebf3 Meox2
Mid2 Minar1 Mmel1 Mrap2 Mrgprd mt-Nd3 Mvk Myo10 Myot Nherf2 Nlrc4 Noc3l Myc Nova1 Nrg2 Nt5dc1 Nxph4 Oat Osbpl9 Otp P2rx6 Pacc1 Paip2b Pappa2 Pbx3
Pcsk6 Pdgfrl Phactr4 Phox2a Pik3c2b Pilra Pip5kl1 Plcb4 Plcxd2 Pld1 Pld5 Pnma5 Podxl2 Prr5l Prune2 Ptchd1 Pmp22 Rasa4 Rbms1 Rcan2 Rec8 Resp18 Ret Rida Rims3
Rinl Rit2 Rnd1 Rnd2 S100b S1pr2 Samd4 Scg2 Sdsl Selp Sema4g Septin10 Septin4 SERPINB1 Sesn3 Sftpc Spp1 Shh Slc10a7 Slc12a3 Slc17a6 Slc18a2 Slc18a3 Slc22a2 Slc25a15
Slc38a1 Slc39a14 Slc6a11 Slc8a3 Snx22 Sox17 Spag5 Sparc Spats1 Spint4 Sv2c Syt2 Syt4 Tacr3 Tapbp TAS2R41 Tbc1d4 Tcf21 Polk Tfpi Th Tigd4 Tmem145 Tmem163 Tmem39a
Tmem41b Tmtc4 Tnrc6a Tpo Tpra1 Traf5 Trim66 Tshz2 Ttc39a Ttf2 Ubd Unc45b Uts2 Vasp Vat1 Vat1l Vegfb Vwa5b2 Whrn Zdhhc22 Zfhx3 Zfp276 Zfp521 Zfp618 ZNF208

Set: hippocampus (cortex Ammonis)
